T cell, Bone
Mus musculus, CellMarker 2.0

Cell Ontology: CL:0000084
Papers: Cellular Heterogeneity and Lineage Restriction during Mouse Digit Tip Regeneration at Single-Cell Resolution. Developmental cell 2020 (PMID 32097654)
Tissue: Bone
Condition: normal

Marker genes (3):
- Trdc (T cell receptor delta, constant region): experiment (PMID 32097654)
- Cd3g (CD3 antigen, gamma polypeptide): experiment (PMID 32097654)
- Icos (inducible T cell co-stimulator): experiment (PMID 32097654)
